Gene set: hsa-miR-3191
Species: Homo sapiens
Database: Harmonizome dataset TargetScan Predicted Conserved microRNA Targets
Link: http://www.targetscan.org/cgi-bin/targetscan/vert_70/targetscan.cgi?mirg=hsa-miR-3191
Set type: microRNA
Association: target gene-microRNA associations predicted using conserved miRNA seed sequences
Measurement: association by computational motif search

Genes (49):
- PPP1R9B (protein phosphatase 1 regulatory subunit 9B)
- EPB41L1 (erythrocyte membrane protein band 4.1 like 1)
- CALU (calumenin)
- SLC12A5 (solute carrier family 12 member 5)
- CPSF7 (cleavage and polyadenylation specific factor 7)
- VTI1A (vesicle transport through interaction with t-SNAREs 1A)
- NSD1 (nuclear receptor binding SET domain protein 1)
- PPP2R5D (protein phosphatase 2 regulatory subunit B'delta)
- GDAP2 (ganglioside induced differentiation associated protein 2)
- SEC61A1 (SEC61 translocon subunit alpha 1)
- PAIP2B (poly(A) binding protein interacting protein 2B)
- SLC6A9 (solute carrier family 6 member 9)
- NRGN (neurogranin)
- ATF6B (activating transcription factor 6 beta)
- ZNF207 (zinc finger protein 207)
- LHX6 (LIM homeobox 6)
- MEIS1 (Meis homeobox 1)
- VPS37D (VPS37D subunit of ESCRT-I)
- BAGE2 (BAGE family member 2 (pseudogene))
- BAGE3 (BAGE family member 3)
- DCHS1 (dachsous cadherin-related 1)
- SORT1 (sortilin 1)
- GIGYF1 (GRB10 interacting GYF protein 1)
- ADCY6 (adenylate cyclase 6)
- ZNF664 (zinc finger protein 664)
- DMWD (DM1 locus, WD repeat containing)
- KCNK3 (potassium two pore domain channel subfamily K member 3)
- TCF7 (transcription factor 7)
- STX1B (syntaxin 1B)
- ZC3H7B (zinc finger CCCH-type containing 7B)
- VSIG8 (V-set and immunoglobulin domain containing 8)
- NKPD1 (NTPase KAP family P-loop domain containing 1)
- CREBZF (CREB/ATF bZIP transcription factor)
- CPLX2 (complexin 2)
- HOXB8 (homeobox B8)
- ZBTB44 (zinc finger and BTB domain containing 44)
- TRIM62 (tripartite motif containing 62)
- SMOC2 (SPARC related modular calcium binding 2)
- TPRG1 (tumor protein p63 regulated 1)
- PCBP2 (poly(rC) binding protein 2)
- VPS37B (VPS37B subunit of ESCRT-I)
- CTIF (cap binding complex dependent translation initiation factor)
- MYT1L (myelin transcription factor 1 like)
- NEUROD2 (neuronal differentiation 2)
- PRKCA (protein kinase C alpha)
- CLDN19 (claudin 19)
- PHC3 (polyhomeotic homolog 3)
- FBXL18 (F-box and leucine rich repeat protein 18)
- SHISA6 (shisa family member 6)
